Organism: Danio rerio
Source: Alliance of Genome Resources disease annotations
Evidence codes: IEA electronic annotation

Associated genes (6):
- tnni2b.1 (troponin I type 2b (skeletal, fast), tandem duplicate 1): implicated via orthology, IEA based on TNNI3 (Hsa)
- tnni2a.3 (troponin I type 2a (skeletal, fast), tandem duplicate 3): implicated via orthology, IEA based on TNNI3 (Hsa)
- tnni2a.4 (troponin I type 2a (skeletal, fast), tandem duplicate 4): implicated via orthology, IEA based on TNNI3 (Hsa)
- tnni2a.1 (troponin I type 2a (skeletal, fast), tandem duplicate 1): implicated via orthology, IEA based on TNNI3 (Hsa)
- tnni2a.2 (troponin I type 2a (skeletal, fast), tandem duplicate 2): implicated via orthology, IEA based on TNNI3 (Hsa)
- tnni2b.2 (troponin I type 2b (skeletal, fast), tandem duplicate 2): implicated via orthology, IEA based on TNNI3 (Hsa)

Disease: dilated cardiomyopathy 1FF
A dilated cardiomyopathy that has material basis in mutation in the TNNI3 gene on chromosome 19q13.42.
Identifier: DOID:0110459
Synonyms: CMD1FF
Parent terms: is a monogenic disease; is a dilated cardiomyopathy
